Organism: Macaca mulatta
Source: Gene Ontology annotations
Aspect: cellular component
Evidence codes: IBA biological aspect of ancestor; IEA electronic annotation

Genes annotated directly (1):
- MYO18B: part of, IBA; IEA

Further genes annotated to more specific terms (1):
DYNLL2

GO term: unconventional myosin complex
A portmanteau term for myosins other than myosin II.
Identifier: GO:0016461
Parent terms: is a myosin complex
Child terms with annotated genes: myosin V complex (1)
